Relations of Homo sapiens SREK1 in curated interaction databases, through Pathway Commons

SREK1 interacts with ARL6IP4 (BioGRID) [PMID 32296183]; BRD3 (BioGRID) [PMID 31753913]; C1QBP (BioGRID) [PMID 14559993]; CD8A (HPRD) [PMID 14559993]; CDC5L (IntAct/BioGRID) [PMID 20467437]; CDX1 (IntAct/BioGRID) [PMID 28514442, 33961781]; CELF1 (BioGRID) [PMID 29395067]; CEP135 (IntAct/BioGRID) [PMID 26638075]; CEP290 (IntAct/BioGRID) [PMID 26638075]; CHCHD10 (IntAct/BioGRID) [PMID 28514442]; CIT (BioGRID) [PMID 31586073]; CKAP2 (BioGRID) [PMID 34133714]; CSNK2A1 (BioGRID/HPRD) [PMID 14559993]; CUL1 (IntAct/BioGRID) [PMID 21145461, 35831314]; CUL4B (BioGRID) [PMID 28225217]; DDX17 (BioGRID/HPRD) [PMID 14559993]; DDX23 (BioGRID) [PMID 34079125]; DDX39B (BioGRID/HPRD) [PMID 14559993]; DDX3X (BioGRID/HPRD) [PMID 14559993]; DGCR8 (BioGRID) [PMID 33961781]; DGKA (HPRD) [PMID 14559993]; DGKD (BioGRID) [PMID 14559993]; DNAJB1 (BioGRID) [PMID 33957083]; DNAJC8 (BioGRID) [PMID 33957083]; DNAJC9 (BioGRID) [PMID 33957083].
SREK1 interacts with E2F4 (BioGRID) [PMID 35253629]; ECT2 (BioGRID) [PMID 31586073]; EFTUD2 (BioGRID/HPRD) [PMID 12403470, 14559993, 26344197]; ELAVL1 (BioGRID/HPRD) [PMID 14559993, 19322201]; ESR1 (IntAct/BioGRID) [PMID 31527615]; FGF13 (BioGRID) [PMID 33961781]; FGFBP1 (BioGRID) [PMID 33961781]; FOLR1 (BioGRID) [PMID 34185411]; GPRASP2 (IntAct/BioGRID) [PMID 32296183]; H1-1 (BioGRID) [PMID 26186194, 33961781]; H1-2 (BioGRID) [PMID 33961781]; H1-4 (BioGRID) [PMID 33961781]; H1-6 (IntAct/BioGRID) [PMID 28514442, 33961781]; H2AC11 (BioGRID) [PMID 33961781]; H2AC13 (BioGRID) [PMID 33961781]; H2AC15 (BioGRID) [PMID 33961781]; H2AC16 (BioGRID) [PMID 33961781]; H2AC17 (BioGRID) [PMID 33961781]; HERC2 (BioGRID) [PMID 29511261]; HNRNPA1 (BioGRID/HPRD) [PMID 14559993]; HNRNPA2B1 (BioGRID/HPRD) [PMID 14559993]; HNRNPA3 (BioGRID/HPRD) [PMID 14559993]; HNRNPC (BioGRID/HPRD) [PMID 14559993]; HNRNPCL1 (BioGRID) [PMID 14559993]; HNRNPD (BioGRID/HPRD) [PMID 14559993].
SREK1 interacts with HNRNPH1 (BioGRID/HPRD) [PMID 14559993]; HNRNPK (BioGRID/HPRD) [PMID 14559993]; HNRNPU (BioGRID/HPRD) [PMID 14559993]; HSPA1A (BioGRID) [PMID 32687490]; HSPA1B (BioGRID) [PMID 32687490]; HSPA7 (BioGRID) [PMID 32687490]; IFI27L1 (BioGRID) [PMID 33961781]; IFI6 (BioGRID) [PMID 33961781]; ILF2 (BioGRID/HPRD) [PMID 14559993]; INO80B (BioGRID) [PMID 28561026]; JMJD6 (IntAct/BioGRID) [PMID 26186194, 28514442, 33961781]; LIN28A (BioGRID) [PMID 24778252, 33961781]; LINC02910 (BioGRID) [PMID 33961781]; LMNB1 (BioGRID) [PMID 35271311]; LUC7L2 (BioGRID) [PMID 26186194]; MAGEA9 (BioGRID) [PMID 33961781]; MAGEA9B (BioGRID) [PMID 33961781]; MAGEB2 (BioGRID) [PMID 33961781]; MAPKAPK2 (BioGRID) [PMID 33961781]; MDM2 (IntAct/BioGRID) [PMID 20195357]; MEN1 (BioGRID) [PMID 35850772]; MRPL37 (BioGRID) [PMID 34133714]; MYC (BioGRID) [PMID 36424410]; NAA15 (BioGRID) [PMID 35831314]; NAT10 (BioGRID) [PMID 34133714].
SREK1 interacts with NCL (BioGRID/HPRD) [PMID 14559993]; NEIL1 (BioGRID) [PMID 33961781]; NIFK (IntAct/BioGRID) [PMID 26186194, 28514442, 33961781]; NONO (HPRD) [PMID 12403470]; NPM1 (BioGRID/HPRD) [PMID 14559993, 33961781]; NR2C2 (BioGRID) [PMID 30463901]; NTRK1 (BioGRID) [PMID 25921289]; NUP43 (BioGRID) [PMID 37689310]; PABPC1 (BioGRID/HPRD) [PMID 14559993]; PABPC4 (BioGRID/HPRD) [PMID 14559993]; PAIP1 (IntAct/BioGRID) [PMID 28514442]; PAIP2B (BioGRID) [PMID 33961781]; PARP1 (BioGRID/HPRD) [PMID 14559993]; PCBP3 (BioGRID) [PMID 34133714]; PIN1 (HPRD) [PMID 14559993]; PNN (IntAct/BioGRID) [PMID 14559993, 26186194, 28514442, 33961781]; PRKRA (BioGRID) [PMID 33961781]; PRPF40A (IntAct/BioGRID) [PMID 32296183]; PRRC2B (BioGRID) [PMID 29395067]; PUF60 (BioGRID) [PMID 26344197, 33961781]; PURG (BioGRID) [PMID 33961781]; RAB5C (BioGRID) [PMID 34133714]; RACK1 (BioGRID/HPRD) [PMID 14559993]; RAPGEF3 (HPRD) [PMID 14559993]; RARA (BioGRID) [PMID 14559993, 33961781].
SREK1 interacts with RBM10 (BioGRID/HPRD) [PMID 14559993]; RBM25 (BioGRID) [PMID 26344197]; RBM39 (IntAct/BioGRID) [PMID 26344197, 32296183]; RBMX (BioGRID/HPRD) [PMID 14559993]; RC3H1 (BioGRID) [PMID 30209976]; RC3H2 (BioGRID) [PMID 30209976]; RNF113A (BioGRID) [PMID 35819319]; RNPS1 (IntAct/BioGRID) [PMID 17353931, 26186194, 33961781]; RPL10A (BioGRID) [PMID 33961781]; RPL13 (BioGRID) [PMID 33961781]; RPL13A (BioGRID) [PMID 33961781]; RPL19 (BioGRID) [PMID 33961781]; RPL22 (BioGRID) [PMID 33961781]; RPL23A (BioGRID) [PMID 33961781]; RPL3 (BioGRID) [PMID 33961781]; RPL31 (BioGRID) [PMID 33961781]; RPL35 (BioGRID) [PMID 33961781]; RPL36 (BioGRID) [PMID 33961781]; RPL37A (IntAct/BioGRID) [PMID 28514442]; RPS10 (BioGRID) [PMID 33961781]; RPS19 (BioGRID) [PMID 33961781]; RPS2 (BioGRID) [PMID 33961781]; RPS3 (BioGRID) [PMID 33961781]; RPS3A (BioGRID) [PMID 33961781]; RPS6 (BioGRID) [PMID 33961781].
SREK1 interacts with RPS8 (BioGRID) [PMID 33961781]; RPSA (BioGRID) [PMID 33961781]; RPSA2 (BioGRID) [PMID 33961781]; RRS1 (IntAct/BioGRID) [PMID 28514442]; SAFB (BioGRID/HPRD) [PMID 14559993]; SAP18 (BioGRID) [PMID 33961781]; SF3A3 (BioGRID) [PMID 14559993]; SF3B3 (BioGRID/HPRD) [PMID 14559993]; SFPQ (BioGRID/HPRD) [PMID 12403470, 14559993]; SH3GLB2 (BioGRID/HPRD) [PMID 14559993]; SNRNP200 (HPRD) [PMID 12403470]; SNRNP40 (BioGRID) [PMID 26344197, 37689310]; SNRNP70 (BioGRID) [PMID 29802200]; SNRPA1 (BioGRID) [PMID 33961781]; SNRPB (HPRD) [PMID 12403470]; SNRPC (BioGRID) [PMID 33961781]; SNRPD1 (BioGRID/HPRD) [PMID 14559993]; SNRPD3 (BioGRID/HPRD) [PMID 14559993]; SPATA1 (IntAct/BioGRID) [PMID 28514442]; SRPK1 (IntAct/BioGRID/HPRD) [PMID 14559993, 23602568, 32707033]; SRPK2 (IntAct/BioGRID) [PMID 23602568, 32707033, 33961781]; SRPK3 (BioGRID/HPRD) [PMID 14559993]; SRRM4 (BioGRID) [PMID 34133714]; SRSF1 (BioGRID/HPRD) [PMID 10757789, 14559993, 33961781]; SRSF10 (IntAct/BioGRID/HPRD) [PMID 14559993, 26186194, 28514442, 33961781].
SREK1 interacts with SRSF11 (IntAct/BioGRID) [PMID 25416956, 32296183, 34133714]; SRSF2 (BioGRID/HPRD) [PMID 11991645, 14559993]; SRSF3 (BioGRID/HPRD) [PMID 11991645, 14559993]; SRSF4 (BioGRID/HPRD) [PMID 14559993, 33961781]; SRSF5 (BioGRID/HPRD) [PMID 14559993, 33961781]; SRSF6 (BioGRID/HPRD) [PMID 10757789, 14559993, 33961781]; SRSF7 (BioGRID/HPRD) [PMID 14559993, 33961781]; SRSF8 (IntAct/BioGRID/HPRD) [PMID 14559993, 26186194, 28514442, 33961781]; SRSF9 (BioGRID) [PMID 14559993]; SSRP1 (BioGRID/HPRD) [PMID 14559993]; SSX2IP (IntAct/BioGRID) [PMID 26638075]; STAU1 (BioGRID) [PMID 30948266]; STK24 (BioGRID) [PMID 35831314]; SUPT16H (BioGRID/HPRD) [PMID 14559993]; TARBP1 (BioGRID) [PMID 14559993]; TERF2IP (BioGRID) [PMID 34079125]; THRAP3 (BioGRID/HPRD) [PMID 14559993]; TRA2B (BioGRID/HPRD) [PMID 14559993]; TRIM67 (BioGRID) [PMID 36215168]; TXLNA (IntAct/BioGRID) [PMID 32296183]; U2AF2 (HPRD) [PMID 12403470]; UBR5 (BioGRID) [PMID 31365120]; VPS33A (BioGRID) [PMID 22939629]; YBX1 (BioGRID/HPRD) [PMID 14559993]; YBX2 (BioGRID) [PMID 33961781].
SREK1 interacts with ZC3H3 (BioGRID) [PMID 33961781]; ZCCHC10 (BioGRID) [PMID 33961781]; ZNF346 (BioGRID) [PMID 33961781]; ZNF668 (BioGRID) [PMID 33961781]; ZRANB1 (BioGRID) [PMID 35944360]; ZRANB2 (IntAct/BioGRID/HPRD) [PMID 14559993, 26186194, 28514442, 33961781].